microRNA set: CTA-298G8.2
Species: Homo sapiens
Database: miEAA, NPInter mature

microRNAs (4):
- hsa-miR-3139
- hsa-miR-708-3p
- hsa-miR-28-3p
- hsa-miR-1251-5p
